Organism: Mus musculus
Source: MSigDB 2026.2.Mm, Reactome pathways

Members (5):
- Prkar1b (protein kinase, cAMP dependent regulatory, type I beta)
- Prkar2b (protein kinase, cAMP dependent regulatory, type II beta)
- Prkaca (protein kinase, cAMP dependent, catalytic, alpha)
- Prkacb (protein kinase, cAMP dependent, catalytic, beta)
- Prkar1a (protein kinase, cAMP dependent regulatory, type I, alpha)

Gene list: REACTOME_PKA_ACTIVATION_IN_GLUCAGON_SIGNALLING
PKA activation in glucagon signalling
Exact source: R-MMU-164378
